# Corneal Topography

Organism: Homo sapiens
Source: DisGeNET, all sources
Class: Diagnostic Procedure

Score 0.1 to 0.3 (39):
COL4A3 COL5A1 COL8A2 LPAR1 MTOR GPR15 SMAD3 PDGFRA PTPRD RBP3 SOX5 TJP1 WNT7B ARHGEF10 CWC27 ATP8A1 ADAMTS6 CHSY1 UBXN4 TRIM29 MTHFD1L TMEM248 USP37 FNDC3B LRRK1
MAP3K19 GLT8D2 ARID5B TMEM132C MACROD2 LINC01376 RPL22P13 ADAMTS7P4 LINC00598 MFF-DT LINC00886 LINC00578 LINC02692 LINC02542

UMLS: C0524957
